Organism: Homo sapiens
Source: MSigDB 2026.2.Hs, GO biological process

Members (144):
- A4GNT (alpha-1,4-N-acetylglucosaminyltransferase)
- ANGPT1 (angiopoietin 1)
- B3GALNT2 (beta-1,3-N-acetylgalactosaminyltransferase 2)
- B3GALT6 (beta-1,3-galactosyltransferase 6)
- B3GAT1 (beta-1,3-glucuronyltransferase 1)
- B3GAT2 (beta-1,3-glucuronyltransferase 2)
- B3GAT3 (beta-1,3-glucuronyltransferase 3)
- B3GLCT (beta 3-glucosyltransferase)
- B3GNT6 (UDP-GlcNAc:betaGal beta-1,3-N-acetylglucosaminyltransferase 6)
- B4GALT5 (beta-1,4-galactosyltransferase 5)
- B4GALT7 (beta-1,4-galactosyltransferase 7)
- B4GAT1 (beta-1,4-glucuronyltransferase 1)
- C1GALT1C1 (C1GALT1 specific chaperone 1)
- C1GALT1C1L (C1GALT1 specific chaperone 1 like)
- CHPF (chondroitin polymerizing factor)
- CHPF2 (chondroitin polymerizing factor 2)
- CHST10 (carbohydrate sulfotransferase 10)
- CHST11 (carbohydrate sulfotransferase 11)
- CHST12 (carbohydrate sulfotransferase 12)
- CHST13 (carbohydrate sulfotransferase 13)
- CHST14 (carbohydrate sulfotransferase 14)
- CHST15 (carbohydrate sulfotransferase 15)
- CHST3 (carbohydrate sulfotransferase 3)
- CHST4 (carbohydrate sulfotransferase 4)
- CHST7 (carbohydrate sulfotransferase 7)
- CHST9 (carbohydrate sulfotransferase 9)
- CHSY1 (chondroitin sulfate synthase 1)
- CHSY3 (chondroitin sulfate synthase 3)
- COLGALT1 (collagen beta(1-O)galactosyltransferase 1)
- CRPPA (CDP-L-ribitol pyrophosphorylase A)
- CSGALNACT1 (chondroitin sulfate N-acetylgalactosaminyltransferase 1)
- CSGALNACT2 (chondroitin sulfate N-acetylgalactosaminyltransferase 2)
- CTNNB1 (catenin beta 1)
- DPM1 (dolichyl-phosphate mannosyltransferase subunit 1, catalytic)
- DPM3 (dolichyl-phosphate mannosyltransferase subunit 3, regulatory)
- DSE (dermatan sulfate epimerase)
- DSEL (dermatan sulfate epimerase like)
- EOGT (EGF domain specific O-linked N-acetylglucosamine transferase)
- EXT1 (exostosin glycosyltransferase 1)
- EXT2 (exostosin glycosyltransferase 2)
- EXTL1 (exostosin like glycosyltransferase 1)
- EXTL2 (exostosin like glycosyltransferase 2)
- EXTL3 (exostosin like glycosyltransferase 3)
- FKRP (fukutin related protein)
- FKTN (fukutin)
- FUT1 (fucosyltransferase 1 (H blood group))
- FUT2 (fucosyltransferase 2 (H blood group))
- FUT3 (fucosyltransferase 3 (Lewis blood group))
- FUT4 (fucosyltransferase 4)
- FUT5 (fucosyltransferase 5)
- FUT6 (fucosyltransferase 6)
- FUT8 (fucosyltransferase 8)
- FUT9 (fucosyltransferase 9)
- GALNT1 (polypeptide N-acetylgalactosaminyltransferase 1)
- GALNT10 (polypeptide N-acetylgalactosaminyltransferase 10)
- GALNT11 (polypeptide N-acetylgalactosaminyltransferase 11)
- GALNT12 (polypeptide N-acetylgalactosaminyltransferase 12)
- GALNT13 (polypeptide N-acetylgalactosaminyltransferase 13)
- GALNT14 (polypeptide N-acetylgalactosaminyltransferase 14)
- GALNT15 (polypeptide N-acetylgalactosaminyltransferase 15)
- GALNT16 (polypeptide N-acetylgalactosaminyltransferase 16)
- GALNT17 (polypeptide N-acetylgalactosaminyltransferase 17)
- GALNT18 (polypeptide N-acetylgalactosaminyltransferase 18)
- GALNT2 (polypeptide N-acetylgalactosaminyltransferase 2)
- GALNT3 (polypeptide N-acetylgalactosaminyltransferase 3)
- GALNT4 (polypeptide N-acetylgalactosaminyltransferase 4)
- GALNT5 (polypeptide N-acetylgalactosaminyltransferase 5)
- GALNT6 (polypeptide N-acetylgalactosaminyltransferase 6)
- GALNT7 (polypeptide N-acetylgalactosaminyltransferase 7)
- GALNT8 (polypeptide N-acetylgalactosaminyltransferase 8)
- GALNT9 (polypeptide N-acetylgalactosaminyltransferase 9)
- GALNTL6 (polypeptide N-acetylgalactosaminyltransferase like 6)
- GCNT1 (glucosaminyl (N-acetyl) transferase 1)
- GCNT3 (glucosaminyl (N-acetyl) transferase 3, mucin type)
- GCNT4 (glucosaminyl (N-acetyl) transferase 4)
- GLCE (glucuronic acid epimerase)
- GXYLT1 (glucoside xylosyltransferase 1)
- GXYLT2 (glucoside xylosyltransferase 2)
- HS2ST1 (heparan sulfate 2-O-sulfotransferase 1)
- HS3ST1 (heparan sulfate-glucosamine 3-sulfotransferase 1)
- HS3ST2 (heparan sulfate-glucosamine 3-sulfotransferase 2)
- HS3ST3A1 (heparan sulfate-glucosamine 3-sulfotransferase 3A1)
- HS3ST3B1 (heparan sulfate-glucosamine 3-sulfotransferase 3B1)
- HS3ST4 (heparan sulfate-glucosamine 3-sulfotransferase 4)
- HS3ST5 (heparan sulfate-glucosamine 3-sulfotransferase 5)
- HS3ST6 (heparan sulfate-glucosamine 3-sulfotransferase 6)
- HS6ST1 (heparan sulfate 6-O-sulfotransferase 1)
- HS6ST2 (heparan sulfate 6-O-sulfotransferase 2)
- HS6ST3 (heparan sulfate 6-O-sulfotransferase 3)
- LARGE1 (LARGE xylosyl- and glucuronyltransferase 1)
- LARGE2 (LARGE xylosyl- and glucuronyltransferase 2)
- MGAT5B (alpha-1,6-mannosylglycoprotein 6-beta-N-acetylglucosaminyltransferase B)
- NDST1 (N-deacetylase and N-sulfotransferase 1)
- NDST2 (N-deacetylase and N-sulfotransferase 2)
- NDST3 (N-deacetylase and N-sulfotransferase 3)
- NDST4 (N-deacetylase and N-sulfotransferase 4)
- OGA (O-GlcNAcase)
- OGT (O-linked N-acetylglucosamine (GlcNAc) transferase)
- PGM3 (phosphoglucomutase 3)
- PLOD3 (procollagen-lysine,2-oxoglutarate 5-dioxygenase 3)
- POFUT1 (protein O-fucosyltransferase 1)
- POFUT2 (protein O-fucosyltransferase 2)
- POFUT3 (protein O-fucosyltransferase 3)
- POFUT4 (protein O-fucosyltransferase 4)
- POGLUT1 (protein O-glucosyltransferase 1)
- POGLUT2 (protein O-glucosyltransferase 2)
- POGLUT3 (protein O-glucosyltransferase 3)
- POMGNT1 (protein O-linked mannose N-acetylglucosaminyltransferase 1 (beta 1,2-))
- POMGNT2 (protein O-linked mannose N-acetylglucosaminyltransferase 2 (beta 1,4-))
- POMK (protein O-mannose kinase)
- POMT1 (protein O-mannosyltransferase 1)
- POMT2 (protein O-mannosyltransferase 2)
- PXYLP1 (2-phosphoxylose phosphatase 1)
- RXYLT1 (ribitol xylosyltransferase 1)
- SLC10A7 (solute carrier family 10 member 7)
- SLC35A1 (solute carrier family 35 member A1)
- SLC35A4 (solute carrier family 35 member A4)
- SLC35B2 (solute carrier family 35 member B2)
- SLC35D2 (solute carrier family 35 member D2)
- ST3GAL1 (ST3 beta-galactoside alpha-2,3-sialyltransferase 1)
- ST3GAL2 (ST3 beta-galactoside alpha-2,3-sialyltransferase 2)
- ST3GAL3 (ST3 beta-galactoside alpha-2,3-sialyltransferase 3)
- ST3GAL4 (ST3 beta-galactoside alpha-2,3-sialyltransferase 4)
- ST6GAL1 (ST6 beta-galactoside alpha-2,6-sialyltransferase 1)
- ST6GALNAC2 (ST6 N-acetylgalactosaminide alpha-2,6-sialyltransferase 2)
- ST6GALNAC4 (ST6 N-acetylgalactosaminide alpha-2,6-sialyltransferase 4)
- ST8SIA6 (ST8 alpha-N-acetyl-neuraminide alpha-2,8-sialyltransferase 6)
- TCF7L2 (transcription factor 7 like 2)
- TET1 (tet methylcytosine dioxygenase 1)
- TET2 (tet methylcytosine dioxygenase 2)
- TET3 (tet methylcytosine dioxygenase 3)
- TM9SF2 (transmembrane 9 superfamily member 2)
- TMEM260 (transmembrane protein 260)
- TMTC1 (transmembrane O-mannosyltransferase targeting cadherins 1)
- TMTC2 (transmembrane O-mannosyltransferase targeting cadherins 2)
- TMTC3 (transmembrane O-mannosyltransferase targeting cadherins 3)
- TMTC4 (transmembrane O-mannosyltransferase targeting cadherins 4)
- TRAK1 (trafficking kinesin protein 1)
- TRAK2 (trafficking kinesin protein 2)
- UGDH (UDP-glucose 6-dehydrogenase)
- UST (uronyl 2-sulfotransferase)
- XXYLT1 (xyloside xylosyltransferase 1)
- XYLT1 (xylosyltransferase 1)
- XYLT2 (xylosyltransferase 2)

Gene list: GOBP_PROTEIN_O_LINKED_GLYCOSYLATION
protein O-linked glycosylation
Exact source: GO:0006493
